Organism: Aspergillus nidulans FGSC A4
Source: Gene Ontology annotations
Aspect: molecular function
Evidence codes: IBA biological aspect of ancestor; IEA electronic annotation; ISS sequence or structural similarity

Genes annotated directly (3):
- ANIA_08143 (FPP/GGPP synthase family protein): enables, IEA
- erg20: enables, IBA
- ANIA_01592 (FPP/GGPP synthase family protein): enables, IEA; ISS

GO term: dimethylallyltranstransferase activity
Catalysis of the reaction: dimethylallyl diphosphate + isopentenyl diphosphate = (2E)-geranyl diphosphate + diphosphate.
Identifier: GO:0004161
Synonyms: dimethylallyltransferase activity; geranyl diphosphate synthase activity
Parent terms: is a prenyl diphosphate synthase activity
